Organism: Homo sapiens
Source: DSigDB
Evidence: PubChem bioassay activity

Targets (8):
- HTR5A (5-hydroxytryptamine receptor 5A)
- HTR1B (5-hydroxytryptamine receptor 1B)
- HTR6 (5-hydroxytryptamine receptor 6)
- HTR1F (5-hydroxytryptamine receptor 1F)
- HTR1D (5-hydroxytryptamine receptor 1D)
- HTR1E (5-hydroxytryptamine receptor 1E)
- HTR1A (5-hydroxytryptamine receptor 1A)
- HTR7 (5-hydroxytryptamine receptor 7)

Compound: sumatriptan
